Organism: Rattus norvegicus
Source: Gene Ontology annotations
Aspect: biological process
Evidence codes: IEA electronic annotation; ISO sequence orthology

Genes annotated directly (1):
- Wnt3a (Wnt family member 3A): involved in, IEA; ISO

GO term: positive regulation of mesodermal cell fate specification
Any process that activates or increases the frequency, rate or extent of mesoderm cell fate specification.
Identifier: GO:0048337
Synonyms: up regulation of mesodermal cell fate specification; up-regulation of mesodermal cell fate specification; upregulation of mesodermal cell fate specification
Parent terms: is a positive regulation of cell fate specification; is a regulation of mesodermal cell fate specification; is a positive regulation of mesodermal cell differentiation
Regulates: positively regulates mesodermal cell fate specification
